# rRNA transcription

Organism: Sus scrofa
Source: Gene Ontology annotations
Aspect: biological process
Evidence codes: IEA electronic annotation

The synthesis of ribosomal RNA (rRNA), any RNA that forms part of the ribosomal structure, from a DNA template.

Genes annotated directly: involved in, IEA (4):
- ANG (angiogenin)
- CAVIN1 (caveolae associated protein 1)
- MARS1 (methionyl-tRNA synthetase 1)
- POLR1G (RNA polymerase I subunit G)

Further genes annotated to more specific terms (7):
GTF3C1, POLR1A, POLR1E, TCOF1, GTF3C2, GTF3C5, TAF1B

Identifier: GO:0009303
Parent terms: is a DNA-templated transcription; is a rRNA metabolic process
Child terms with annotated genes: nucleolar large rRNA transcription by RNA polymerase I (4); 5S class rRNA transcription by RNA polymerase III (3)
